GO term: homogentisate catabolic process
Species: Macaca mulatta
Database: Gene Ontology annotations
Description: The chemical reactions and pathways resulting in the breakdown of homogentisate.
Identifier: GO:1902000
Synonyms: homogentisate breakdown; homogentisate catabolism; homogentisate degradation
Parent terms: is a phenol-containing compound catabolic process; is a benzene-containing compound metabolic process; is a monocarboxylic acid catabolic process
Aspect: biological process
Evidence codes: IBA biological aspect of ancestor

Genes annotated directly (1):
- FAH (fumarylacetoacetate hydrolase): involved in, IBA
